Organism: Caenorhabditis elegans
Source: Alliance of Genome Resources disease annotations
Evidence codes: IEA electronic annotation

Associated genes (163):
- ensh-1: marker via orthology, IEA based on Angpt1 (Rno), Angpt2 (Rno)
- sma-2: marker via orthology, IEA based on Smad1 (Rno), Smad9 (Rno) | implicated via orthology, IEA based on Smad1 (Rno)
- fis-1: marker via orthology, IEA based on Fis1 (Rno)
- trp-1: marker via orthology, IEA based on TRPC3 (Hsa), TRPC6 (Hsa)
- daf-2: marker via orthology, IEA based on Igf1r (Rno)
- mif-1: marker via orthology, IEA based on MIF (Hsa)
- egrh-1: marker via orthology, IEA based on EGR1 (Hsa), Egr1 (Rno)
- tag-68: marker via orthology, IEA based on Smad6 (Rno), Smad7 (Rno)
- sod-3: marker via orthology, IEA based on SOD2 (Hsa), Sod2 (Rno)
- cyp-34A9: implicated via orthology, IEA based on CYP2J2 (Hsa)
- cki-1: marker via orthology, IEA based on Cdkn1b (Rno)
- rho-1 (Ras-like GTP-binding protein rhoA): marker via orthology, IEA based on Rhoa (Rno)
- fdgt-1: marker via orthology, IEA based on Slc2a4 (Rno)
- srp-6: implicated via orthology, IEA based on Agt (Rno), Serpina1 (Rno)
- ocr-4: marker via orthology, IEA based on Trpv4 (Rno)
- got-2.1: marker via orthology, IEA based on Got2 (Rno)
- hlh-8: marker via orthology, IEA based on TWIST1 (Hsa), Twist1 (Rno)
- atp-1: implicated via orthology, IEA based on Atp5f1a (Rno)
- sma-6: implicated via orthology, IEA based on Tgfbr1 (Rno); IEA based on ACVRL1 (Hsa) | marker via orthology, IEA based on Acvrl1 (Rno), BMPR1A (Hsa), BMPR1B (Hsa), TGFBR1 (Hsa)
- cyp-34A5 (CYtochrome P450 family): implicated via orthology, IEA based on CYP2J2 (Hsa)
- hsp-90: marker via orthology, IEA based on Hsp90aa1 (Rno)
- gpx-4: marker via orthology, IEA based on GPX3 (Hsa)
- Y105C5A.24 (Protein kinase domain-containing protein): marker via orthology, IEA based on Map3k7 (Rno)
- sod-2: marker via orthology, IEA based on SOD2 (Hsa), Sod2 (Rno)
- zmp-5: implicated via orthology, IEA based on Mmp1 (Rno)
- iff-2: marker via orthology, IEA based on Eif5a (Rno)
- unc-68: marker via orthology, IEA based on Ryr1 (Rno), Ryr2 (Rno)
- cyp-34A6: implicated via orthology, IEA based on CYP2J2 (Hsa)
- anmt-1: marker via orthology, IEA based on Nnmt (Rno)
- hda-3: marker via orthology, IEA based on HDAC1 (Hsa), HDAC2 (Hsa), Hdac1 (Rno)
- daf-4: marker via orthology, IEA based on Tgfbr2 (Rno)
- gpx-5: marker via orthology, IEA based on GPX3 (Hsa)
- twk-20 (Two pore potassium channel protein sup-9): implicated via orthology, IEA based on Kcnk3 (Rno)
- egl-15: implicated via orthology, IEA based on Fgfr1 (Rno)
- sta-1: implicated via orthology, IEA based on Stat3 (Rno)
- cyp-23A1: implicated via orthology, IEA based on CYP2J2 (Hsa)
- cyp-34A8: implicated via orthology, IEA based on CYP2J2 (Hsa)
- ncx-2: marker via orthology, IEA based on SLC8A1 (Hsa)
- sma-4: marker via orthology, IEA based on Smad4 (Rno)
- nep-11: implicated via orthology, IEA based on Ece1 (Rno)
- pat-2: marker via orthology, IEA based on ITGA5 (Hsa)
- trp-2: implicated via orthology, IEA based on Trpc4 (Rno)
- hxk-3: marker via orthology, IEA based on Hk1 (Rno)
- cyp-35A2 (CYtochrome P450 family): implicated via orthology, IEA based on CYP2J2 (Hsa)
- cyp-34A1: implicated via orthology, IEA based on CYP2J2 (Hsa)
- cav-1: marker via orthology, IEA based on CAV1 (Hsa), Cav1 (Rno)
- ced-9: marker via orthology, IEA based on Bcl2 (Rno) | implicated via orthology, IEA based on Bcl2l1 (Rno)
- pcn-1: marker via orthology, IEA based on Pcna (Rno)
- atp-4: implicated via orthology, IEA based on Atp5pf (Rno)
- cyp-33D1: implicated via orthology, IEA based on CYP2J2 (Hsa)
- ncx-1: marker via orthology, IEA based on SLC8A1 (Hsa)
- kcnl-3: implicated via orthology, IEA based on Kcnn4 (Rno)
- dhps-1: marker via orthology, IEA based on DHPS (Hsa)
- cyp-33C12 (CYtochrome P450 family): implicated via orthology, IEA based on CYP2J2 (Hsa)
- kcnl-1: implicated via orthology, IEA based on Kcnn4 (Rno)
- egl-9: marker via orthology, IEA based on Egln1 (Rno), Egln3 (Rno)
- hmgr-1: implicated via orthology, IEA based on Hmgcr (Rno)
- chhy-1: marker via orthology, IEA based on Hyal1 (Rno), Hyal2 (Rno)
- cyp-35B1: implicated via orthology, IEA based on CYP2J2 (Hsa)
- pvf-1: marker via orthology, IEA based on PDGFB (Hsa), Pdgfa (Rno), Pdgfb (Rno)
- hsp-1: implicated via orthology, IEA based on HSPA1A (Hsa), HSPA1B (Hsa)
- cyp-33C2: implicated via orthology, IEA based on CYP2J2 (Hsa)
- cyp-33A1: implicated via orthology, IEA based on CYP2J2 (Hsa)
- kin-32: implicated via orthology, IEA based on PTK2 (Hsa)
- iff-1: marker via orthology, IEA based on EIF5A (Hsa), Eif5a (Rno)
- glb-34: marker via orthology, IEA based on Mb (Rno) | implicated via orthology, IEA based on HBB (Hsa)
- ifa-3: marker via orthology, IEA based on Vim (Rno)
- ifa-1: marker via orthology, IEA based on Vim (Rno)
- cyp-33C4: implicated via orthology, IEA based on CYP2J2 (Hsa)
- daf-1: marker via orthology, IEA based on TGFBR1 (Hsa) | implicated via orthology, IEA based on Tgfbr1 (Rno)
- zmp-3: implicated via orthology, IEA based on Mmp9 (Rno)
- anmt-3: marker via orthology, IEA based on Nnmt (Rno)
- ocr-1: marker via orthology, IEA based on Trpv4 (Rno)
- emb-9: marker via orthology, IEA based on Col4a1 (Rno)
- jac-1: marker via orthology, IEA based on CTNND1 (Hsa), Ctnnd1 (Rno)
- hda-1: marker via orthology, IEA based on HDAC1 (Hsa), HDAC2 (Hsa), Hdac1 (Rno)
- cyp-36A1: implicated via orthology, IEA based on CYP2J2 (Hsa)
- kcnl-4: implicated via orthology, IEA based on Kcnn4 (Rno)
- cyp-33C11: implicated via orthology, IEA based on CYP2J2 (Hsa)
- bir-2: implicated via orthology, IEA based on Birc5 (Rno) | marker via orthology, IEA based on BIRC5 (Hsa), Birc5 (Rno)
- cyp-33E1: implicated via orthology, IEA based on CYP2J2 (Hsa)
- dach-1: implicated via orthology, IEA based on CYP2J2 (Hsa)
- cyp-33D3: implicated via orthology, IEA based on CYP2J2 (Hsa)
- cyp-35A1: implicated via orthology, IEA based on CYP2J2 (Hsa)
- let-363: implicated via orthology, IEA based on Mtor (Rno)
- cyp-35A5: implicated via orthology, IEA based on CYP2J2 (Hsa)
- ahr-1: implicated via orthology, IEA based on Ahr (Rno) | marker via orthology, IEA based on AHR (Hsa)
- ser-4 (G-protein coupled receptors family 1 profile domain-containing protein): marker via orthology, IEA based on HTR1B (Hsa)
- sca-1: marker via orthology, IEA based on Atp2a2 (Rno) | implicated via orthology, IEA based on ATP2A2 (Hsa)
- hxk-2: marker via orthology, IEA based on Hk1 (Rno)
- cav-2: marker via orthology, IEA based on CAV1 (Hsa)
- nep-10: implicated via orthology, IEA based on Ece1 (Rno)
- djr-1.1: implicated via orthology, IEA based on Park7 (Rno)
- cyp-35C1: implicated via orthology, IEA based on CYP2J2 (Hsa)
- cyp-35A4: implicated via orthology, IEA based on CYP2J2 (Hsa)
- dohh-1: marker via orthology, IEA based on DOHH (Hsa), Dohh (Rno)
- pde-3: marker via orthology, IEA based on Pde3a (Rno)
- hxk-1: marker via orthology, IEA based on Hk1 (Rno)
- srp-2: implicated via orthology, IEA based on Agt (Rno), SERPINE1 (Hsa), Serpine1 (Rno) | marker via orthology, IEA based on SERPINE1 (Hsa)
- glp-1: marker via orthology, IEA based on NOTCH1 (Hsa)
- cyp-34A2: implicated via orthology, IEA based on CYP2J2 (Hsa)
- hif-1: implicated via orthology, IEA based on EPAS1 (Hsa) | marker via orthology, IEA based on Epas1 (Rno), Hif1a (Rno), Hif3a (Rno)
- cyp-34A10: implicated via orthology, IEA based on CYP2J2 (Hsa)
- let-23: implicated via orthology, IEA based on Egfr (Rno) | marker via orthology, IEA based on EGFR (Hsa)
- nep-23: implicated via orthology, IEA based on Ece1 (Rno)
- got-1.2 (Aspartate aminotransferase, cytoplasmic): marker via orthology, IEA based on Got1 (Rno)
- srp-8: implicated via orthology, IEA based on Agt (Rno), SERPINE1 (Hsa), Serpina1 (Rno) | marker via orthology, IEA based on SERPINA1 (Hsa), SERPINE1 (Hsa)
- ptp-3: marker via orthology, IEA based on PTPRD (Hsa), Ptprd (Rno)
- cyp-33C6 (CYtochrome P450 family): implicated via orthology, IEA based on CYP2J2 (Hsa)
- trt-1: marker via orthology, IEA based on TERT (Hsa), Tert (Rno)
- anmt-2: marker via orthology, IEA based on Nnmt (Rno)
- djr-1.2: implicated via orthology, IEA based on Park7 (Rno)
- glb-14: implicated via orthology, IEA based on HBB (Hsa) | marker via orthology, IEA based on Mb (Rno)
- cyp-35A3: implicated via orthology, IEA based on CYP2J2 (Hsa)
- let-756: marker via orthology, IEA based on FGF2 (Hsa) | implicated via orthology, IEA based on Fgf2 (Rno)
- zmp-6: implicated via orthology, IEA based on Mmp1 (Rno)
- gpx-3: marker via orthology, IEA based on GPX3 (Hsa)
- cyp-35B2: implicated via orthology, IEA based on CYP2J2 (Hsa)
- bir-1: implicated via orthology, IEA based on Birc5 (Rno) | marker via orthology, IEA based on BIRC5 (Hsa), Birc5 (Rno)
- cyp-33C5: implicated via orthology, IEA based on CYP2J2 (Hsa)
- cyp-35B3: implicated via orthology, IEA based on CYP2J2 (Hsa)
- glt-4: marker via orthology, IEA based on SLC1A5 (Hsa)
- elt-1: marker via orthology, IEA based on GATA6 (Hsa), Gata4 (Rno), Gata6 (Rno)
- tkr-2 (G-protein coupled receptors family 1 profile domain-containing protein): implicated via orthology, IEA based on Tacr1 (Rno), Tacr2 (Rno)
- sars-2: implicated via orthology, IEA based on SARS2 (Hsa)
- cyp-33B1 (CYtochrome P450 family): implicated via orthology, IEA based on CYP2J2 (Hsa)
- zmp-2: implicated via orthology, IEA based on Mmp9 (Rno)
- hda-4: marker via orthology, IEA based on HDAC4 (Hsa), HDAC5 (Hsa), Hdac5 (Rno)
- tig-2: marker via orthology, IEA based on Bmp7 (Rno)
- sup-9: implicated via orthology, IEA based on Kcnk3 (Rno)
- drp-1: marker via orthology, IEA based on Dnm1l (Rno)
- hsr-9: marker via orthology, IEA based on TP53BP1 (Hsa)
- cki-2: marker via orthology, IEA based on Cdkn1b (Rno)
- W01C8.5: marker via orthology, IEA based on THBD (Hsa)
- acn-1 (Inactive angiotensin-converting enzyme-related protein): implicated via orthology, IEA based on ACE2 (Hsa)
- dbl-1: marker via orthology, IEA based on Bmp7 (Rno)
- got-2.2: marker via orthology, IEA based on Got2 (Rno)
- osm-9: marker via orthology, IEA based on Trpv4 (Rno)
- cyp-33C3: implicated via orthology, IEA based on CYP2J2 (Hsa)
- hmg-1.2: implicated via orthology, IEA based on Hmgb1 (Rno)
- gspd-1: implicated via orthology, IEA based on G6pd (Rno)
- srp-7: implicated via orthology, IEA based on Agt (Rno), Serpina1 (Rno)
- cyp-33C7: implicated via orthology, IEA based on CYP2J2 (Hsa)
- nep-1: implicated via orthology, IEA based on Ece1 (Rno)
- ocr-2: marker via orthology, IEA based on Trpv4 (Rno)
- top-2: marker via orthology, IEA based on Top2a (Rno)
- cyp-34A7: implicated via orthology, IEA based on CYP2J2 (Hsa)
- cyp-33C1: implicated via orthology, IEA based on CYP2J2 (Hsa)
- mpk-1: implicated via orthology, IEA based on MAPK1 (Hsa), MAPK3 (Hsa)
- K03B8.6: implicated via orthology, IEA based on MMP9 (Hsa), Mmp9 (Rno) | marker via orthology, IEA based on MMP9 (Hsa)
- hda-2: marker via orthology, IEA based on HDAC3 (Hsa)
- lin-12: marker via orthology, IEA based on NOTCH1 (Hsa)
- cyp-35D1: implicated via orthology, IEA based on CYP2J2 (Hsa)
- cyp-33C8: implicated via orthology, IEA based on CYP2J2 (Hsa)
- cyp-33E2: implicated via orthology, IEA based on CYP2J2 (Hsa)
- fis-2: marker via orthology, IEA based on Fis1 (Rno)
- cyp-33C9: implicated via orthology, IEA based on CYP2J2 (Hsa)
- egrh-2: marker via orthology, IEA based on EGR1 (Hsa), Egr1 (Rno)
- shk-1: implicated via orthology, IEA based on KCNA5 (Hsa), Kcna5 (Rno) | marker via orthology, IEA based on KCNA5 (Hsa)
- R151.1: marker via orthology, IEA based on TEK (Hsa)
- mod-5: implicated via orthology, IEA based on SLC6A4 (Hsa); IEA based on SLC6A4 (Hsa), Slc6a4 (Rno)
- pdi-3: marker via orthology, IEA based on Pdia3 (Rno)
- fzo-1: marker via orthology, IEA based on Mfn1 (Rno), Mfn2 (Rno)

Further genes annotated to more specific terms (12):
Y38E10A.8, ast-1, catp-5, let-381, catp-6, gcn-2, atf-4, mfb-1, pek-1, ador-1, catp-7, daf-18

Disease: pulmonary hypertension
A hypertension characterized by an increase of blood pressure in the pulmonary artery, pulmonary vein or pulmonary capillaries.
Identifier: DOID:6432
Synonyms: PHT
Parent terms: is a hypertension; is a lung disease
Child terms with annotated genes: persistent fetal circulation syndrome (2); primary pulmonary hypertension (14); pulmonary venoocclusive disease (7)
